# Abnormality of the ovary

Organism: Homo sapiens
Source: DisGeNET, all sources
Class: Anatomical Abnormality

Score 0.1 to 0.3 (8):
- BBS1 (Bardet-Biedl syndrome 1)
- GALT (galactose-1-phosphate uridylyltransferase)
- MYC (MYC proto-oncogene, bHLH transcription factor)
- PLG (plasminogen)
- STAG3 (STAG3 cohesin complex component)
- WNT4 (Wnt family member 4)
- CCDC28B (coiled-coil domain containing 28B)
- CASTOR3P (CASTOR family member 3, pseudogene)

UMLS: C4021818
